Organism: Homo sapiens
Source: Rat Genome Database disease ontology annotations
Evidence codes: ISO sequence orthology

Genes annotated directly (1):
- CCR5 (C-C motif chemokine receptor 5): ISO PMID:18554634

Disease: Birth Injuries
Mechanical or anoxic trauma incurred by the infant during labor or delivery.
Identifier: DOID:9004545
Synonyms: Birth Injury
Parent terms: is a Wounds and Injuries; is a Infant, Newborn, Diseases
